Organism: Homo sapiens
Source: Harmonizome dataset Heiser et al., PNAS, 2011 Cell Line Gene Expression Profiles (part 2 of 2)
Set type: cell line
Association: gene-cell line associations by differential expression of gene across cell lines
Measurement: gene expression by microarray

High expression, continued:
EIF2S3, FOXD4L1, RNF43, TPD52L2, CAPN1, ZHX1, TTC12, SRP68, TOLLIP, ARHGEF17, EGFL7, PPP2R2D, SYCP2, MAGEH1, SELENON, ZNF665, EXOC6, ZFAND6, RAD21, P2RY2, ZNF704, SDHB, LIPT1, MGRN1, IFT56,
MRPS33, MRPL43, EIF4G1, ZNF189, VMA22, OR1C1, KPTN, ACVR1B, TMEM70, CIAO2B, UPRT, MORC3, NFATC2IP, TDRD7, PRAMEF6, PDGFB, BBS5, STK10, RPL7A, CIAO2A, ACBD7, SHROOM3, PTAR1, TUSC2, SACK1B,
SHB, KCNK6, TRIM68, EFNA3, MAT2A

Low expression (2220):
CLN8 WDR81 ZNF281 CKAP4 IDH3B AMHR2 FETUB CLEC4M PRG2 UBOX5 OR6Y1 MGAT1 LCN8 EFNA5 CDC42EP1 MAP2K4 GDF10 CDC25B MRPS26 OR52N4 IL5 NSFL1C NHERF4 PITPNM1 EPM2A
CDS2 GNRHR RORB SNRPB TFCP2 MYO10 MKKS IL1R2 ZNF343 RTP3 SERPINA7 MAP3K6 OR52B6 ALDOB OR10W1 MAP3K10 RIC8A RSPH14 PLA2G2F HSPB6 DAND5 LDLR PSMF1 CYP11A1 CIMAP1A
SLC4A11 PLD5 ZCCHC13 KRTAP15-1 CAPN6 OXT OR5L1 CD177 SREBF2 ADM2 TGM3 MFNG AIF1 FOXH1 IL26 UGDH TECTA OR10G7 CRHR2 KRTAP6-2 GNRH2 OSCAR TECTB ACSBG2 ENO3
SYNPO2L SEZ6L ARG2 IL17C VWCE TMEM38A NTRK2 GDF5 CSF2 CLCF1 HTN1 GJA9 ATRN ZBP1 KRT36 PANK2 CCL7 OR4D6 OR7G3 CD4 ALOX12B OTC MID1 MYH8 FBXO28
TRPV2 PARP15 EDEM2 PF4 CD27 WDR6 LTBR ALDH3B1 PARD6A CHRNA10 EPRS1 PNLIP TCL6 OR13F1 COLEC12 TRBC1 P2RX7 PYCR2 GNB3 ADAMTS14 OR1L8 SIRT3 DUSP10 DPF3 HAPLN4
FGL2 SLC39A12 THAP10 SGCA COMMD5 KRT24 PASD1 IL38 BET1L ACTN3 CSDC2 OR2AG1 CPNE6 MIF PPP1R1A BMP15 TNFRSF10B GAB3 FZD2 WFDC12 GALNTL5 ZIM3 CHST8 LRRC36 KL
NCKAP1L SLC28A3 TDRD9 PTGDR IL1R1 OR56B1 SMAD6 OR4L1 TMEM121B SLC10A2 ATP12A HSPA12B LIMCH1 TMC2 NFIL3 OR4D1 SIGLEC10 PSMB2 ITPA GPATCH2 KRTAP11-1 AVEN DNAH10 HEPACAM ARHGAP6
CAPN3 NLRP6 EPX NOX4 PARP3 MITF WDR87 LRRC10 H2BC11 MYH2 FASTKD5 SLC5A10 GNAT1 CASP5 ZNF672 MCM8 CSHL1 C1QC GMFG OTOP2 OR1E1 CRB2 ZCCHC3 IARS2 MMP11
TRIP6 MYH11 CD79B PERP FBP2 KCNV2 RENBP DEFB115 TMED1 GAS2 DNAH5 CACNA2D4 NFE2 SHC4 PIK3AP1 SLC23A2 NHLH1 TMEM115 RDH16 CAPN12 KCNN1 SAA4 PHOSPHO1 TEKT3 SBSN
MMP19 GDPD4 F11 BMP6 GP9 FCN3 MYH6 TXNRD2 CD300C FZD8 TRIB2 PLA2G7 FBXL6 OR5D18 IGLV5-48 TBXA2R LRRC25 SLC22A12 MYL6B SHANK1 TRMT6 WNT3 SH2D1B SLC13A1 RPP25
RGS6 ATP1B4 ST18 RNASE3 GFAP CBLN3 NCAM1 ABO PRKN CYGB LAMB2 ACY3 RDH8 EPB42 DSG4 LRFN5 CLEC3B ZCCHC12 MAP4K1 STK35 INSIG2 OR8J3 CLCA1 ANGPTL2 ADAM20
KCNJ15 YWHAH ZC3H3 PPP1R2C VSX1 VAX1 ERG GATA6 KCNA10 NUAK1 ENOX1 CCR3 REM1 CRHR1 SPRED1 ST8SIA2 SPACA4 KRT77 STXBP6 XKR3 IFNGR1 ARHGEF15 SLC22A13 CSNK1E ZSCAN10
ITIH5 DPEP3 MAFA ALPK2 CENPB SMTNL2 SMOX SLC7A4 OR4D5 P2RY1 OR8H1 FLRT1 NLRP1 APOA5 AMELX TP53INP2 CIBAR2 NFAM1 ICAM2 P4HA3 FGF23 BACH2 CRX CYC1 MBOAT2
TMEM42 GPX6 OR51F2 COX8C PECAM1 MSTN DUOX1 PCDH8 C1QTNF5 RTL3 OR52A4P APCDD1L TENT5B KIRREL3 KRT79 HJV IGKV4-1 ADGRG2 OSBP2 ASPNAT GPR151 CXADR ZBTB32 DLGAP1 C4BPB
RND3 GABRA1 HDAC10 TMEM101 ZNF414 ARR3 ZDHHC1 PKN1 H2BC15 SPHK2 MAPK4 PLXDC1 OR7A10 SHARPIN ACTC1 MAP3K4 SIRPB1 PGK2 SLC37A2 SLC6A9 WNK4 TTC16 SLC33A2 PDX1 ANKRD9
STRA6 PPP2R5B SLC22A9 HTR4 PCDHB14 WFDC2 FXN SLC5A5 CA3 TCEAL5 SSX8P MRTFA GPR3 TBX22 SH3BP5L TKTL1 PITPNB KLHL14 MAP7D1 SMTN MYLK2 RNF113B KIRREL2 KIF3B DSG3
IGLV6-57 KLF14 LHX8 TSPAN18 AGBL4 H2BC14 FGF21 PCSK2 CELSR3 MMP9 IGLV1-50 ACBD3 INGX FOSB FCRL3 APOF DDR2 PLEKHG2 MATN4 GZMB SCO2 TREM1 KCNC1 TRAF1 SLITRK2
SEC14L3 MYO15A VENTX CSN3 PCDHGA2 NR2E1 DCHS1 HNF1B ADGRG3 GRM5 GLI4 HOXD11 TYROBP DLX2 IK BPNT1 CLSTN3 TRABD DMRT3 OPLAH NUP42 RBP5 AK3 CSNK2A1 MYOM1
SPP2 NT5M FCRL4 SEMA6D CLEC12A GABRB2 ZFP36L2 PTPRA IFRD2 OR5T2 ETV4 FES CCDC116 ANKRD33 GAS2L1 PITX3 TMIGD2 CEP250 CDC42BPA KRTAP5-9 CMKLR1 PI4K2B MAST1 KRT1 TYR
NMS CCBE1 FKBP6 NANOGP1 TGM6 AFM IGLV10-54 TNFRSF19 MRPL55 PRKCQ ROBO3 HK2 SLC17A2 TREM2 TMPRSS11F TNFRSF21 SLITRK3 RRBP1 PRM1 ABCG4 SLC5A11 GAL3ST4 PABPC5 C1QB EFHB
IFITM2 CNR2 PRKCA PTPRT LGALS4 TMEM95 ROBO4 ZAR1 DUSP12 KCNJ6 OTUD6A VLDLR PIK3R5 ALAS2 FBXO39 SLC6A13 KCNQ1 DNASE2B SORCS3 ADIG TCF7 PCDHB6 SOAT2 SULT2A1 SRL
BCL2L14 TIMM50 TNIK TFAP2E XPNPEP2 TEX101 RAG2 PLEKHA2 CCDC102B NR1D1 CTAGE6 APOL4 TBX3 OR51E2 SPTB SLC26A8 LY6H CYLC2 MYH9 SYN3 DMRTC2 GPR179 SOX1 OR5AN1 COL2A1
OR1N2 SOX7 DEFB123 RNASEH2B VAX2 SEMG2 KLHDC7B ABCG5 FNDC7 DPT PTPN5 FLOT2 SLC9A1 GALR3 RIPOR1 KRTDAP HM13 EYA4 HPS4 GAD2 TRHDE LAG3 CD207 KLHL17 NAV1
CRYAA ZNF532 SERGEF PDK1 UCN2 CARD10 SYCN HSPH1 CNGA2 CLUL1 RBMS2 KRTAP3-2 FIBCD1 SDCBP2 CYYR1 CD93 AQP6 HBZ SVIL CDH9 PJVK SYDE1 DUOX2 RAB3GAP2 DENND1C
LRRC43 IER2 ABCA6 ZNF689 FAM114A1 GABRA2 LRRC32 OR7D4 CETP SNAP25 DBX2 C1QTNF1 CABP4 GDPD2 SIGLEC12 LRRC4C NKX3-2 PTPRG MYH13 CXCL9 SHC3 PLPP1 PADI4 SPATA19 EPHA2
OVCH1 KRT9 DNAJB1 SERPINB12 ERN2 SP8 FOXO1 CLEC10A AFF2 RARB CETN1 IGLV2-23 TNS3 DNAH11 HTR3A CIB3 IL15 SPAG7 UPK3A GSPT2 MMP2 CLSTN1 GPC5 ADAMDEC1 DUOXA2
PAX8 RAB33A OR1L1 PUF60 SALL4 FNDC8 ITGAM TXNDC2 CYP2C8 PHYHD1 HIVEP2 ALLC MASP1 ADAMTSL4 PAX5 FLT4 TMPRSS12 KCNN4 CEACAM21 DCX ZNF707 DUOXA1 EYA1 MADCAM1 TCN2
NLRP5 IARS1 MPDU1 C1RL MSLN PNPLA5 PDE4C SLC2A5 COX18 LGALS2 TM4SF4 PLVAP S100B SHF SAMD3 PYROXD1 RGL1 JUN CBR1 DBH POFUT1 KCNA5 SCN1B NLRP12 DNMT3L
SLC12A5 ITGA8 NR1I2 SLC9A9 OR13D1 SHD IGHD MAGEC3 KAZALD1 SERPINA9 TAAR1 ADCY4 UPK2 ADAM12 CC2D1A DIO3 BTG3 CUBN ADAMTS5 G6PC1 PAF1 SLC10A6 PGGHG SERPIND1 BEST1
PROK1 S100A7A MN1 PTK7 TENT5D SLC9A6 LRRC55 OR5C1 PEX11G CKM PACSIN2 TMC8 UGT3A2 ID1 RNF24 DEFA6 KRTAP19-7 ZDHHC4 WNT8A DHRS3 HCRT NPC1L1 LZTS1 CHST14 TRPM3
CNIH4 NTSR1 TLE6 CD244 SLC13A2 MYH4 OSTN PLTP ZNF7 MAF GDF6 PROCR GUF1 HAND2 FADS2 KLK3 NPFFR1 PAPSS2 MEIS1 CCDC140 TEX14 ARHGEF2 RASGEF1B ARNT2 FAM81B
CCDC70 SIRPD IFITM3 CNTN5 RAB3C GRAP CXCL6 GUCY2F SERPINB13 GUCA2A OR5AU1 FXYD1 SLC10A1 ACP4 RETN NFKBIB PTCH2 DMRTA1 NKX2-3 PYY2 MEF2C TCF25 SLC12A3 CLEC2B NR1I3
APOL5 GPX7 PSD3 LYVE1 TGFBR1 SLC4A3 KLF1 PACSIN3 CCN5 DPP10 ITGA5 HOXD12 TTC9B TNFSF13B TLR7 AQP2 ELL2 HNF1A DHPS RUSC1 MMP21 BATF2 CFAP52 LAIR1 FUT7
ASCC3 ARL4C FBXO27 EGR1 OR8H3 CYP2C18 OR5M8 IGF2R CHML SLCO3A1 STAU1 DLX4 SFRP5 SV2B HBB NRXN2 JPH3 AMPD1 ITGBL1 PROKR2 CRB1 OR5A1 ABCA8 ATP1B1 HMGA2
CYP27A1 HOXB9 TRIM65 H2BW1 NOX5 TAS2R10 HTR2A CCDC106 NOVA1 CORO6 CCR10 CPB1 TTLL12 COL15A1 SLC30A10 CRYGD NOG PXT1 RBCK1 CLPP IL23A TRGV3 ISL2 DIRAS3 IL2RG
GDF11 ADRA1D CENPF ARSH GMPPA PTCH1 OR5H2 AXIN2 DCLK1 GLI1 CCDC69 EMX2 TREH LAMA1 TTC23 RPS6KA2 CEACAM19 POMGNT1 OR4K17 NAP1L5 KRT27 PTGIR WNT1 NT5C1B DCD
NCR1 IER5 OR4F17 GLIS3 TNFRSF4 SLC6A7 ZNF667 CARD11 FRS3 ATP1A2 IFITM5 ZDHHC8 MOXD1 PTPN9 COL20A1 ANGPTL6 PARVG MYO1F CAMK1G CNGB1 G6PC2 PTHLH NDUFA7 BTD LILRA5
SOX5 CHST11 DNTT FNDC3A OR5F1 CNIH3 TRPM1 HMHB1 SLC7A7 DOCK6 SPINK6 TBX19 ANK1 POLDIP2 DCTD RNASE12 LRRC34 LALBA CD2 ASPHD2 THOC5 CLRN3 SMOC1 CYP11B1 ST6GALNAC3
HAPLN3 CACNA1A CHIT1 NLGN3 SERPINA10 F2R PTPRN2 OR52D1 GHRH ERAS DPPA3 SPRR3 GLRX DGKI CEACAM3 UBL7 NLRP13 COL4A6 PYM1 TNNC2 PKHD1 PCDHB15 IFNA21 HIRA MEIS2
TRIM38 GOLM1 HACL1 RHBDD3 RASD1 GANC IRF8 CBLIF BST1 PCDH18 NTF3 PCDHB11 FGF1 DOCK4 ATP8B3 SLC35F4 DLL4 TFAP2B AXL TMEM190 CREB5 RAX NCAN GZMH SLCO2B1
STAR TNFAIP3 SLC22A6 AKAP7 FBXL21P IL17D KCNK3 CASP12 HACL2 RFPL2 SPRY2 HBM LAMC3 SLC7A3 LTK TRIB1 FIGN NPM2 TMEM140 PRND TCERG1L XKR6 SNCG DZIP3 CAVIN3
ACAT2 SCARF2 MRGPRF JUNB FCER2 TULP2 ORAI3 HLA-DQA1 NRN1L OR8D2 GFUS KCNH6 GPR161 RHAG LRIT3 FOXN1 PRRX1 SARS2 PHF12 FOXB1 UTS2 NPHP4 CNTN6 CHRNA4 POU1F1
ROR2 ZFPM1 SLC5A1 S100A7 LDB3 SMAD9 PLXDC2 SLURP1 SSTR1 KIF1C PDIA5 TRIM72 OR56A4 LGALS14 ARSL REM2 OTX2 JMJD4 CD79A OR4K13 LTBP1 MAFF MAML2 HSF1 ASGR1
SALL1 ANKRD17 ZYX COL17A1 MTHFD2L KLK2 KLRG1 TRIM54 PRSS36 ZBTB4 PCNA NTNG1 KRTAP10-9 FAT2 MRM1 SH3KBP1 EBI3 BMP2 SLC13A3 ATP4A SLC27A3 ADGRA1 NXF3 ONECUT1 LEMD1
DUSP1 TACC2 LSM10 EIPR1 LMX1A THEM5 ECH1 BMPER SLFN11 DNAH9 MED15 DNASE1L3 RASSF4 CYTL1 VASH1 ANXA1 ODAD2 OR10Q1 MRPS15 MIA3 GARIN4 SPACA1 UGT2B4 OR2F1 CCDC71
OR51J1 NPAS2 PDCD1LG2 PPP2R2B MRGPRX4 SLC38A4 TAS2R60 PEX5 GRIK1 FSHB DUSP26 OR51A4 MRAS RANBP3L KRT26 ANKRD1 AEBP2 MSC FGA HS3ST3A1 OR1G1 EXOC3L2 FNDC4 KLHL5 MAF1
FOXA2 ADAMTSL3 CXXC4 NMI KEL SLC17A6 FADS1 PARP1 MYO1A CATSPER1 SST FOXC1 BARHL1 ESAM TCF4 MVD CORO1C ACP6 TMEM163 TRIM43 PDGFC UACA HPR DGAT2L6 FHL1
SLC25A41 MNT WSCD1 ZBED3 NCF4 ANGPT4 FKBP10 FOXF1 CYB5R2 KEAP1 SMARCB1 SCTR TSHZ3 CRTAC1 FGD5 PRKCG FZD10 ADAMTSL1 ZNF740 CD300LG KCNA6 KCNJ12 CALR3 OR2T33 ZNF696
ARF1 SRXN1 IDH3A RALYL SLC35E4 TRPC3 HSF2BP HDAC2 TNFSF9 SERPINI2 ECM2 OR6C1 ICAM4 CASR TLL1 CSRP2 REG3A ARHGAP9 VPS16 FGF17 KCNK9 B4GALT5 ANKFN1 HHIP SLC46A1
C1QL2 TOP1MT ACE2 THY1 GCNA IGFBP3 UNC45B ORM1 MOS GPR142 ADAMTS16 PPP1R16B BUB1B SLC2A4 RHOXF2 SEMA5B ITGAE SLC45A3 KCNH3 ADAM11 RCAN2 GRAP2 SCRIB CCDC83 NTN4
TSPAN32 TLR4 MSRA UCP1 PLD4 CHRNG CR2 STK38L MMP15 C1S ANKRD44 OR52K1 ABCA10 MATK CHST6 RELL2 ST6GAL1 DCT IGLV2-33 DPEP2 GNAL GSTA4 NOTCH4 GAD1 ST6GALNAC1
RSPO2 OR2T34 TARBP2 CDCA7L TGFB2 UBQLN3 PPY2P FOXI2 SHC1 MEGF11 OR6K6 ZNF365 ABI3 SEZ6 NCSTN CDKN1C LIPI PRICKLE1 AP1M1 CTF1 MCAM GAS1 PSCA SOX30 GPHA2
MYOD1 FOLR3 GPAA1 TYRO3 TNFRSF11A TXK CRLS1 CYP4F2 KCNIP1 CYP7B1 NEGR1 PIWIL3 NPR2 PLPP6 HOXC8 PRDM16 PDE2A BNC2 ADGRG5 DHX15 ADAMTS7 ADCK5 SNAPC3 OR2B11 ASXL1
INSL5 LYNX1 ARV1 HECA KCNK17 CIDEA CBLN2 LYG1 OR6B1 GRIN2A SCN9A HTR1E FBN1 OR4F6 CCDC28B MYO18A ADAM7 CPOX EXTL1 HOXC11 AHR CCL14 B3GAT2 TENT5A ACTN4
SLC12A1 KRTAP10-7 IRAG2 DHRS13 SCARF1 TM4SF5 SARM1 RANGRF UMOD SBF1 NPTX2 SLC39A8 HTR6 ST6GALNAC5 PAK5 KRT72 THBS1 TP53BP2 GIT1 TRPV5 VWF SUPT5H PRSS33 SLC35A5 KCND2
PEG3 MIXL1 LRGUK RPAP1 TBC1D1 COL3A1 ENPP7 RIMBP2 ABHD6 TMEM132E ENTPD4 MERTK COMT PDE4D SSR1 SLCO2A1 IL33R ZEB1 FOXF2 SLC22A11 OPCML PTPRB NEUROG1 PPP1R1C CCL19
PLK3 SLC60A1 APOL3 ANGPTL7 ABCC4 CRYBB3 OR8B4 FOXQ1 NKX2-2 PLAT PLCL2 ANGPTL4 CACNA1C CNTNAP2 MYF5 GPR42 TOP3B RASSF1 RP1L1 CCDC13 OR1F1 SOX21 CDH13 LGI2 F2RL3
SLC6A1 CATSPERT TTC13 NNMT PLA2G2E L3MBTL2 ADCY7 SLC47A2 DCLK2 LPGAT1 HDAC9 PLEKHA5 UNC5CL IGFALS DMRTB1 XAGE5 LYZL4 DNER CD19 NGB SOCS2 GADD45A NAALAD2 ATP2B2 SNPH
HK3 SLC17A4 MUC17 B3GNT4 NODAL USP44 ITLN2 ADGRA2 MARS1 FOXC2 SLC34A1 ZNF503 GDF2 CHRNA7 GALNT12 DSCR10 BIN2 GRINA MYBPC3 LDHAL6A STK17B PNMA3 STON2 FOXL1 DBN1
ADAMTS17 TNFRSF1A PTGS2 CACNA1F C6 LRIT1 ADCYAP1 HSPA4 OR5W2 TAS2R50 ABHD3 HCST RIPK3 NAALADL1 NXPH1 DBNDD2 PRDM14 SLC34A2 LHX4 CD84 RASGRP2 TRPC4AP EVI2B MEOX2 S100A4
GPR18 DPP6 PIK3CD DCHS2 TPM4 CNTNAP3B AJAP1 DCBLD1 NFATC2 CACNA1B PEX26 SLC46A2 RPS6KL1 GUCY2D KCNB1 FGF4 CRTAM UTF1 BTBD16 G0S2 WNT10A TRMT11 PKD2L1 SPN CHRDL1
IFNG VGF MMP13 SCEL SOX8 TLE1 GRIN2D PPP1R1B CHRNB4 ARL9 PKD1L3 TP53I3 APBB1IP GPR101 CYP7A1 TIGD5 ACOT11 ZSCAN29 DEGS1 ESS2 RGS2 NID2 KCNH8 PKIG ARHGAP28
CHL1 TMTC1 CEACAM7 GRIK2 TNFRSF8 VSNL1 PPIE LCE3C WFDC10B KLF5 KHDRBS2 GALNT14 ARHGAP18 ADRA1B TNFSF14 ARID3A CCDC60 AMIGO3 KIF25 POLR2B LY6D MAP2K7 PAX7 SHMT2 LTBP2
NXF4 SDK1 DLX1 PAEP MFAP4 HAS1 SLITRK5 TNC MEP1B FOXA3 AVPR2 NRAP SPRY4 LDB2 KCTD14 USH1C ADCY1 OLFM2 TMCO6 LCK HS6ST2 USP21 BMAL2 FAM50B TPSG1
MYBPC2 RASD2 SPEF1 PCSK5 RNASE11 TPR COX6B2 TGFB1I1 P2RX1 CCDC63 RAB31 C3 FAM81A LATS2 COL24A1 ARSJ IRX6 PLA1A TCF20 CDH5 WDFY2 DAB1 NPAS3 CBLC ARMC5
TSGA10IP LYPD6 KRT74 TLE4 IL22 STOML1 ART3 AMPD3 ELMO1 GRIN2B SLC30A3 SEMA6B GPR65 AHSA2P ADAMTS18 RFX3 AIG1 CACNA1G NEIL3 ULBP3 CCND3 ITGB7 COL22A1 TUBGCP5 MPZ
ST8SIA1 MEF2D LRAT CREB3L3 GOLT1B SMCP CD6 PCOLCE2 NFATC4 DAZL NUP54 KCNC2 CGB3 LANCL3 MAP3K15 AOX1 GSTA2 KIF17 TMEM123 SLAMF8 FHL5 DYNLT5 PTPRM CD40LG SLC28A2
TMEM71 PDLIM4 SUPT6H SGCD AGPAT4 ADAMTS9 FHIT CCK ERAL1 MTNR1B MELTF ACOT12 GNA14 FGF5 SLC16A12 KLF3 LIN9 DHX35 CD247 DQX1 CA1 HRH3 MS4A4A CHAC1 PCDHB18P
EFCAB5 UGT2A3 PDE1C NLRC3 TPX2 RTN4R TMPRSS6 TBX21 MYT1L COL4A2 OR52B2 PLD2 IL7 BARHL2 JAML OAF SCG5 CRABP1 PDZK1IP1 LDHAL6B RASAL2 AZU1 FFAR3 PPARGC1A RASGRP3
AQP10 NMB PRMT8 BOP1 SH2D4B RDH11 MAGEC1 PGC IGLV2-11 CENPM PCBP3 PPM1M ARHGAP20 EYA2 FBXO7 C7 SLC6A2 ASCL1 NELL1 ANTXR2 POU4F1 LUZP4 CYB5D2 ADAMTS10 PPCDC
TAOK1 GJA3 KRT76 CXCR3 IRAK2 KLHL20 DLX5 CCN2 TNFAIP1 PGBD1 RPH3A DLEU7 IGLV3-22 MTMR6 LRRC14 EMILIN2 TBC1D8B AKAP4 PRSS16 FBXO2 CDR2 ACACB FAM53C CD7 SOX11
NR4A3 LIPG EPSTI1 SOHLH2 BOLL MYO18B FDPS KRTAP19-5 NAT8 LMO7 C4A HOXD9 FAM9B KIT MAGEB5 PRDM1 ADCK1 OR13C2 HDHD5 CLEC1B SERINC3 RGS21 PDE1A AKT3 HACE1
PPEF2 TPM2 ZNF384 PSIP1 ZNF621 MYO3B MAL LRP1 CORO2A ZNF572 DNM2 FAM110A TEX13A GPR162 ESM1 IPO8 GP1BA SGIP1 KLHL32 PTGDS S100A9 GRIA4 SERPINB2 ACACA PPM1F
ULBP2 NOX1 OR5E1P CLEC4F CD40 AMTN FCAR GJA4 GNG13 MAPK12 OR8U3 OR9Q2 ACSL5 ST3GAL6 GRIN1 ETV3 KCNH4 DISP1 IL18R1 CLDN2 ETV5 OR5I1 FUT5 KLHL30 IGLL1
SLC35B3 FABP7 KRT85 RASAL1 OR2K2 ADGRD2 SLC2A9 RBMS3 SARDH TRBV3-1 RFTN1 FCRL1 SOSTDC1 NBEA ALDH1A3 SCO1 SLC7A14 HPSE MYH3 ARMC3 SIRPG SOD3 CFP TGM4 UNC5C
BICD2 PRKD1 KCNG1 NWD1 ANKRD35 SLC11A2 PAPPA OR2W5 KRTAP8-1 CDC37L1 RNF166 C1QTNF4 FLI1 COL4A1 FBLN5 BRCA2 CAVIN1 PAX3 BIRC7 CCDC82 DUSP8 TPH1 ADRB2 MXD3 FGF20
STAC2 OR6M1 LYRM4 SPNS3 STX11 SIM2 NUFIP2 NRP2 UBE2E1 CHST1 EGFLAM RNASE7 RTN1 CRYGA KCNA3 LOXL1 SCUBE1 IL12RB1 TJP2 HEY1 PLPP7 IPO9 UNC5B SLC22A10 SULT4A1
KLHL29 TLL2 OR52N2 OR2A5 GABRB3 SLC2A6 ELK4 SPRR2F ARHGAP25 RFPL1 CHODL AQP3 LYSMD1 ANP32D CIITA GUK1 IVNS1ABP HLA-DOB KRTAP10-4 HIPK4 KRTAP19-6 PAH CLDN1 CCDC42 ATG10
HSPA2 GPATCH3 TLX3 CYP4F3 XDH CDH17 BCL6B WNT9A CTTNBP2 CLDN8 SIRPA MOGAT3 SORCS2 NOS1 SLPI HOXA11 NRG3 CXCL2 TRPV3 SCN5A INHA MALL JAM2 IGFBP6 SLC13A5
CIMAP1C KCNJ10 PALM2AKAP2 TG CPE LHFPL4 ASB18 DOCK2 IGFL1 LILRA4 EDNRB ARHGAP23 PDE3B CLEC3A DPYSL4 RAB34 RAC2 OTOS PDE7B APOA4 DPYD F3 TIMP3 BRSK2 PTGER1
ANKRD11 MYL2 SOX15 PPP1R15B KLHL4 GOPC JPH4 NCAPG PVALB GNL2 WDR49 SERHL ZEB2 ZIC1 SPON1 APLN CHST3 DDX25 GPBAR1 TNFRSF9 SACK1D MAPK15 VIM TNFRSF14 NID1
TLR1 IQCF2 ALOX15B CACHD1 DOCK10 NPR3 HSPA6 CADPS EBF2 CFHR5 MLLT1 FAM43B NXN FCRL2 HYAL1 CYP2A13 COL5A1 OR2AK2 UNC93A RPRML ID3 LRATD1 PAX1 PTPRH RGS8
PML IRAG1 ING1 ARL6IP5 TMCO4 HOXC9 KRT34 JSRP1 KLK5 CLDN20 CMKLR2 NXNL1 PAX6 POU6F1 ESRRG KCTD8 LRRC30 SCRT1 STOML3 PTCHD1 BDNF GJB2 B4GALNT2 TIMD4 MPZL1
CACNG2 ATF4 MMP14 RARRES2 DDX27 TIPE2 OSR1 KRT73 AIRE PER1 KLHL10 WNT5A TAF1A NAV3 PNMT P2RY12 RPRM CALHM5 GHRHR RGN MEG3 PKP1 CA13 ZNF502 ROS1
TNFRSF13C AIFM3 PLAC8 TRIM63 LONRF3 ALDOC EPHA3 A2M SERPINH1 DGKG TLCD3A GNAO1 ACR MCC GDA IL20RB AKR1C4 DOCK3 ADAM8 RAMP3 IL11 GPR152 PELI2 HBS1L CNN2
ELOA2 SESTD1 OR10K2 LAMA4 SLC67A1 BICC1 HOXB3 PPEF1 KRT5 CYP39A1 APOBEC3C ALDH1L2 USP47 RHCG FLRT2 RAB30 PCDHB12 SEMA6A RCN3 SIT1 MYEOV ACTG2 B3GALT1 OR2M5 CTNND2
NUDT8 UCHL1 LY6K DZIP1L GATM ZC3H12C NALCN TWIST1 SLC20A1 EPHB6 FREM2 SGPP2 TNFRSF1B GNG2 P3H2 GPC6 SLC6A14 LYN SLIT3 MDFI GUCY1A1 HTRA1 TMC5 WNT10B CDKL1
SNAI2 RAET1L PCSK1 TRIM29 DSE CA9 STARD8 IFI16 UHRF2 FMN2 KLK6 SEC31A HIC2 DMD STON1 TINAGL1 PLSCR4 IL17RA SLFN12 FUT3 PDGFD ANKRD30A SATB2 TNS4 CYP4F11
FOSL2 STAC SFRP1 ANPEP GOLGA8A MME COL6A1 KIRREL1 LIX1L SLFN13 LAMC2 ID4 MCTP2 GSTT1 KRT16 OSBPL5 TM4SF19 AKAP6 CD163L1 HEPH

Gene set: HCC1428
disease: adenocarcinoma (mammary gland primary) (Cell Line Ontology, CLO_0003637)
